hsa-miR-940
Homo sapiens, Harmonizome dataset TargetScan Predicted Conserved microRNA Targets

microRNA 940. microRNAs (miRNAs) are short (20-24 nt) non-coding RNAs that are involved in post-transcriptional regulation of gene expression in multicellular organisms by affecting both the stability and translation of mRNAs. miRNAs are transcribed by RNA polymerase II as part of capped and polyadenylated primary transcripts (pri-miRNAs) that can be either protein-coding or non-coding. The primary transcript is cleaved by the Drosha ribonuclease III enzyme to produce an approximately 70-nt stem-loop precursor miRNA (pre-miRNA), which is further cleaved by the cytoplasmic Dicer ribonuclease to generate the mature miRNA and antisense miRNA star (miRNA*) products. The mature miRNA is incorporated into a RNA-induced silencing complex (RISC), which recognizes target mRNAs through imperfect base pairing with the miRNA and most commonly results in translational inhibition or destabilization of the target mRNA. The RefSeq represents the predicted microRNA stem-loop. [provided by RefSeq, Sep 2009] (NCBI Entrez Gene Database, 100126328)

Link: http://www.targetscan.org/cgi-bin/targetscan/vert_70/targetscan.cgi?mirg=hsa-miR-940
Set type: microRNA
Association: target gene-microRNA associations predicted using conserved miRNA seed sequences
Measurement: association by computational motif search

Genes (517):
ZNF24 GARRE1 ESRRG SNX1 NCOA4 STMN2 FZD4 ABCD3 PKNOX2 KCNK3 ZNF608 LTA TAF9B APBB1 VAMP2 SRC TUB WWC3 ETS1 DGKG TIRAP RPH3A LINGO1 PTPN12 POLDIP2
ZMAT3 CADM2 CCDC80 PURA SLC4A7 CSNK1G1 CNOT6L CSTF3 ATP8B1 ETF1 RBMS2 SPTY2D1 SPTB TTYH2 PDS5A MACC1 CAP1 TENT4A RASGRP2 GLG1 UBE2F TMEM167A SLC35A4 SERP1 LRRC38
LSM12 SLC12A5 PPP4R3A CHP1 MYO9A DLG2 SLC12A6 SLC35F5 AP1M2 CNOT2 PALM2AKAP2 CHIC1 SPR DLST XPO7 JPH4 LACC1 SH2B3 ANK1 RCC1 FHIP2A VGLL4 PDE2A SSR1 MBD6
NTRK2 ARHGAP1 GALNT10 DTL BEST2 PPFIA2 TRPS1 NTM MEGF9 TNKS EPS15 GMPPB CHMP2B FBXL18 ITPR2 ZNRF3 ZSWIM6 RAPGEF2 DHRS11 MTCP1 TRHDE POU3F2 MATN1 DOC2A BRSK1
CRTAP ST8SIA3 RYBP PIM2 COX7A2L GSK3B HSPA12B PA2G4 MYF5 ZNF605 NXPH2 PHC1 FAM120C RAB9B SH3PXD2B DOCK5 CDK16 VASP VTI1A CSF1 FAM117A ACVR1C CELF6 RNFT2 OPA3
TANC2 CBL SEMA3F NMNAT2 GIT1 NEDD4 PEA15 TAF1 EGR2 TCEA2 ADGRL2 ELAPOR1 DPF1 SGSM2 FAM13A CREB1 IFFO1 HOXC11 PITPNM2 COL5A3 CS BAZ2B RAVER1 ACAP2 PTMS
SMARCD1 ARF5 LRP3 EEPD1 ZZZ3 EGLN2 CWF19L1 ITIH5 MAPK8IP1 IQSEC1 ZFHX2 PLXNA2 PHKA1 SLC71A2 ABHD4 HMGN2 HPCA RNF220 ZMYM3 STIM2 QKI NR3C2 EPB41L4B UCK2 CBFA2T2
ZFYVE27 TXLNA DCAF8 GGA2 ZDHHC3 RPRM IGF1 SYN1 NLRC5 BCL7B YAF2 DUSP9 STARD8 SOX6 NLE1 GAL3ST3 SCHIP1 GOT1 IQCJ-SCHIP1 SPOCK2 ARHGAP31 LYPLA2 TCL1A RAPGEF1 STARD3NL
SLC45A3 PTPRG ELL SCAMP2 RETREG2 PHAX PACS2 KCTD16 TARBP2 ERMP1 DNM1L RAP1GAP2 TCTA TRPC4AP SSH2 SETD1A NALF2 INPPL1 PAK6 SLC43A2 CDK2AP2 CD40LG FOXO4 HTR4 DFFA
TAGLN PSD2 CAPN1 CYP4B1 ATP1B2 SPIRE2 PEG3 RUBCN CBX5 TAOK1 IGDCC4 HES7 NFATC4 WIPF3 PBX1 SNX17 XIAP ITGA10 ELK1 DESI1 SCN4A HS3ST3B1 VAMP1 MYD88 PRPF40B
SKP1 USP9X AFAP1L1 DLG4 GFAP ABHD14B VCPKMT YWHAZ BHLHE41 ABCC5 KCTD17 FLNA CDAN1 TTC39A HTR2C CFL2 SLC7A8 EIF4G3 ANGEL1 CTXN1 FOXP3 CAMK2B LPIN3 RNF144A COPS7B
MAPK3 UBE2L3 FGD1 UBE2Q1 LPCAT3 NRGN IRF1 ZBTB47 JUN GOLGA7B TMEM63C KIF21B ZSWIM5 WNT1 TPM3 NLGN2 ARMH3 MAP1LC3A PPP1R18 KIF3C CTNS RAP1GDS1 VAMP3 SCN2B NECAB3
GAS7 SPTLC2 EFS VWA5B2 IQSEC2 DMBX1 PTK2B VPS18 EML6 TEAD3 BRPF3 NUDCD3 RANBP10 FBXL20 HIP1R TTC9 CRHR1 EFNB1 KIAA1755 ZBTB21 RPS6KB1 KLHL5 MOBP HOXB8 RAB24
SLC35E4 MOB3B SORCS3 PHLPP2 FAM124A MAPK1IP1L NAGPA CNTNAP1 TBC1D4 CTNND2 PMEPA1 VCL ATXN1 CABP1 PTGR3 PAX4 WDR83OS JPH3 LZTS3 DLG1 PURB PHF19 BBC3 STK38L BCAP31
PTPRU AMMECR1 PCDH1 SH3GLB2 MAPK10 SLC30A4 PICK1 KMT2B CFL1 KIF3B PPP3CA KCNA1 TRAF6 STIM1 TSKU PPP1R12A DCAF10 PSD ADD2 IMPDH1 RASGEF1A NSD2 PDE4D EMX1 MXD4
SCNM1 DVL3 TNFAIP8L2-SCNM1 PDXK MYCBP KLF16 GABBR2 CAMTA2 USP35 GIGYF1 TBC1D25 PSKH1 LRP1 MOB3C HPCAL4 CALU STK35 UBALD1 MLLT6 TENT5C KPNA6 CHRM1 BCL9L CALM3 CTDSP2
STRN LHPP SLC1A4 AKT2 JARID2 RAB15 ARPP19 HOXC8 MCL1 TSPYL5 NECTIN1 RANGAP1 UBE2W DYNC1LI2 PRTG EVI5L PRP4K ARB2A ESS2 SMC1A FSTL4 POU2F1 RIMS4 BMP8A USP46
NHSL3 LHFPL4 ROBO2 ETV6 ELFN2 UBR7 MED1 BACH2 PGRMC2 TMEM151B VPS53 HELZ ZBTB41 TBC1D13 MTHFR PSD3 WDTC1 NFIB SHANK3 SAP30L SMAD2 ZDHHC9 ATP6V0A1 FOXO3 TTC7A
FAF2 ZER1 CPNE5 SRGAP3 ASPHD2 PIP4K2B CD47 ARID2 DRP2 GRIN3A ERF GRIP2 NAPEPLD WDR5B LGI2 MDM4 MMP15 NSD1 DNAL1 CEP350 VANGL2 DAPK2 RNF41 CLIC5 TENM4
ZC3H12B ILRUN METTL8 RARA PARD6B LEPROT KCNN3 SLC25A36 PEG10 SUFU KMT2D NUFIP2 LASP1 ZBTB44 AKNA NEXMIF AAK1 THSD4 CPLX2 ANKRD52 PAX2 TOM1L2 ANTXR2 TNRC6C MAFA
STX1B MAP3K13 AGPAT3 RIMS3 TET3 ILDR2 KLHL18 LGALS8 PPP1R16B STX17 IRGQ KRT80 CYB561D1 HEG1 DAGLA DENND11 NEMP1
